# chloride transmembrane transport

Organism: Homo sapiens
Source: Harmonizome dataset GO Biological Process Annotations 2025
Set type: biological process
Association: gene-biological process associations from curated gene annotations
Measurement: association by literature curation

The directed movement of chloride across a membrane. (Gene Ontology, GO_1902476)

Genes (66):
SLC12A6 GABRR2 ANO7 GABRB2 SLC5A1 SLC26A9 GLRB APOL1 SLC26A2 GABRG2 GABRA6 SLC12A4 SLC26A5 SLC26A3 GABRA1 SLC12A3 SLC12A2 SLC26A1 SLC4A8 SLC12A5 CLCN1 SLC12A8 SLC4A1 SLC12A7 GABRD
SLC26A11 ANO4 GABRB3 GABRG1 ANO1 SLC26A8 GABRB1 GABRG3 ANO8 GLRA3 ANO10 GABRR3 GABRA4 SLC12A9 GABRA2 SLC12A1 SLC26A6 CFTR SLC1A7 KCNK1 LRRC8A ANO2 SLC1A3 GABRA5 SLC26A7
SLC6A1 CLCN3 GABRR1 GABRQ GABRE KCNK2 GABRA3 SLC26A4 ANO3 GLRA2 GLRA1 ANO9 ANO5 SLC1A1 ANO6 GABRP

Link: http://amigo.geneontology.org/amigo/term/GO:1902476
